# osteomyelitis

Organism: Homo sapiens
Source: DISEASES (Jensen lab), knowledge channel; confidence from 1 to 5

A bone inflammation disease that has material basis in infection located in bone or located in bone marrow.

Genes annotated directly (2):
- SAA1 (serum amyloid A1): confidence 3, AmyCo
- SAA2 (serum amyloid A2): confidence 3, AmyCo

Identifier: DOID:1019
Synonyms: osteomyelitides
Parent terms: is a bacterial infectious disease; is a fungal infectious disease; is a bone inflammation disease; is a Inflammation; is a Infectious Bone Diseases
Child terms with annotated genes: chronic recurrent multifocal osteomyelitis (2)
